GO term: low-density lipoprotein particle binding
Species: Canis lupus familiaris
Database: Gene Ontology annotations
Description: Binding to a low-density lipoprotein particle, a lipoprotein particle that is rich in cholesterol esters and low in triglycerides, is typically composed of APOB100 and APOE, and has a density of 1.02-1.06 g/ml and a diameter of between 20-25 nm.
Identifier: GO:0030169
Synonyms: LDL binding
Parent terms: is a lipoprotein particle binding
Aspect: molecular function
Evidence codes: IBA biological aspect of ancestor; IEA electronic annotation

Genes annotated directly: enables, IEA (7):
- STAB1 (stabilin 1)
- SCARB1 (scavenger receptor class B member 1)
- CDH13 (cadherin 13)
- SORL1 (sortilin related receptor 1)
- COLEC12 (collectin subfamily member 12)
- SAMD1 (sterile alpha motif domain containing 1)
- THBS1 (thrombospondin 1)

Genes annotated directly: enables, IBA; IEA (5):
STAB2, SCARF1, CRP, CD36, MSR1
